Organism: Homo sapiens
Source: Enrichr library DisGeNET
Set type: genes associated with a disease
Resource: https://www.disgenet.org

Genes (55):
- INSR (insulin receptor)
- IGF1 (insulin like growth factor 1)
- POMC (proopiomelanocortin)
- ADRB3 (adrenoceptor beta 3)
- SORBS1 (sorbin and SH3 domain containing 1)
- AQP9 (aquaporin 9)
- H6PD (hexose-6-phosphate dehydrogenase/glucose 1-dehydrogenase)
- FOS (Fos proto-oncogene, AP-1 transcription factor subunit)
- CYP21A2 (cytochrome P450 family 21 subfamily A member 2)
- AKR1C3 (aldo-keto reductase family 1 member C3)
- TNF (tumor necrosis factor)
- HEY2 (hes related family bHLH transcription factor with YRPW motif 2)
- SDC3 (syndecan 3)
- FTO (FTO alpha-ketoglutarate dependent dioxygenase)
- RAD54B (RAD54 homolog B)
- RNU1-1 (RNA, U1 small nuclear 1)
- NR3C1 (nuclear receptor subfamily 3 group C member 1)
- AOPEP (aminopeptidase O (putative))
- LHCGR (luteinizing hormone/choriogonadotropin receptor)
- GH1 (growth hormone 1)
- THADA (THADA armadillo repeat containing)
- FSHR (follicle stimulating hormone receptor)
- STK11 (serine/threonine kinase 11)
- FABP4 (fatty acid binding protein 4)
- HSD11B1 (hydroxysteroid 11-beta dehydrogenase 1)
- RETN (resistin)
- HDAC3 (histone deacetylase 3)
- TNFRSF1B (TNF receptor superfamily member 1B)
- PPARG (peroxisome proliferator activated receptor gamma)
- SHBG (sex hormone binding globulin)
- SULT2A1 (sulfotransferase family 2A member 1)
- NCOR1 (nuclear receptor corepressor 1)
- IL6 (interleukin 6)
- LPA (lipoprotein(a))
- CYP11A1 (cytochrome P450 family 11 subfamily A member 1)
- BMPR2 (bone morphogenetic protein receptor type 2)
- IGF2 (insulin like growth factor 2)
- CYP17A1 (cytochrome P450 family 17 subfamily A member 1)
- INSL3 (insulin like 3)
- WNT4 (Wnt family member 4)
- YAP1 (Yes1 associated transcriptional regulator)
- CYP2B6 (cytochrome P450 family 2 subfamily B member 6)
- DENND1A (DENN domain containing 1A)
- NAMPT (nicotinamide phosphoribosyltransferase)
- CYP19A1 (cytochrome P450 family 19 subfamily A member 1)
- IRS4 (insulin receptor substrate 4)
- CRP (C-reactive protein)
- AGTR2 (angiotensin II receptor type 2)
- HSD17B7 (hydroxysteroid 17-beta dehydrogenase 7)
- MC4R (melanocortin 4 receptor)
- UCP2 (uncoupling protein 2)
- IRS1 (insulin receptor substrate 1)
- AR (androgen receptor)
- IRS2 (insulin receptor substrate 2)
- BRD2 (bromodomain containing 2)

Gene set: Hyperandrogenism
